Organism: Drosophila melanogaster
Source: FlyEnrichr library GO Biological Process 2018
Set type: genes annotated to a Gene Ontology biological process

Genes (11):
Art1, Art2, Art3, Art4, Art6, Art7, Art8, Art9, CG32152, csul, LKRSDH

Gene list: peptidyl-arginine methylation (GO:0018216)
